Organism: Homo sapiens
Source: MSigDB 2026.2.Hs, Human Phenotype Ontology

Members (6):
SOST, PTDSS1, GJA1, CTNNB1, AKT1, AMER1

Gene list: HP_FACIAL_HYPEROSTOSIS
Facial hyperostosis. Excessive growth (overgrowth) of the facial bones, that is of the facial skeleton. [https://orcid.org/0000-0002-0736-9199]
Exact source: HP:0005465
